Phenotype: increased circulating manganese level
Species: Rattus norvegicus
Database: Rat Genome Database, Mammalian Phenotype annotations
Description: greater than normal concentration of manganese in the blood
Identifier: MP:0030601
Parent terms: is a increased manganese level; is a increased circulating mineral level; is a abnormal circulating manganese level

Genes whose perturbation gives this phenotype (1):
- Cp (ceruloplasmin): PMID:31560858
